# Apc (APC, WNT signaling pathway regulator)

Organism: Mus musculus
Source: TFLink, small-scale evidence

Targets (7):
- Tcf4 (transcription factor 4): inferred by curator [TRRUST]; PMID 29087512, 10489374
- Tcf7l2 (transcription factor 7 like 2, T cell specific, HMG box): inferred by curator [TRRUST]; PMID 29087512, 10489374
- Ctnnb1 (catenin beta 1): inferred by curator [TRRUST]; PMID 29087512, 15327768
- Sgpp1 (sphingosine-1-phosphate phosphatase 1): inferred by curator [TRRUST]; PMID 29087512, 17565744
- Trp53 (transformation related protein 53): inferred by curator [TRRUST]; PMID 29087512, 18533991
- Myc (Myc proto-oncogene, bHLH transcription factor): inferred by curator [TRRUST]; PMID 16510874, 10229202, 29087512
- Spp1 (secreted phosphoprotein 1): inferred by curator [TRRUST]; PMID 29087512, 17565744
